Organism: Homo sapiens
Source: Orphanet rare diseases and associated genes

Associated genes (1):
- GJB2 (gap junction protein beta 2): disease-causing germline mutation(s), PMID:20854437 PMID:22960825

Disease: Keratoderma hereditarium mutilans
Keratoderma hereditarium mutilans is a rare, diffuse, mutilating, hereditary palmoplantar keratoderma disorder characterized by severe, honeycomb-pattern palmoplantar keratosis and pseudoainhum of the digits leading to autoamputation, associated with mild to moderate congenital sensorineural hearing loss. Additional features include stellate keratosis on the extensor surfaces of the fingers, feet, elbows and knees. Alopecia, onychogryphosis, nail dystrophy or clubbing, spastic paraplegia and myopathy may also be associated.
Identifier: ORPHA:494
Parent terms: is a Rare syndromic genetic deafness; is a Autosomal dominant diffuse mutilating palmoplantar keratoderma
